RRM2 (Homo sapiens): relations recorded in MSigDB transcription factor motif sets

RRM2 has its expression controlled by E2F1 [PMID 7623816, 15014447, 23954429]; E2F4; RB1; SOX9; TFDP1 [PMID 7623816, 15014447, 23954429]; TFDP2 [PMID 7623816, 15014447, 23954429].